Organism: Mus musculus (genes given as human orthologs)
Source: Harmonizome dataset MPO Gene-Phenotype Associations
Set type: phenotype
Association: gene-phenotype associations from phenotyping studies of knockout mice
Measurement: association by various assays depending on phenotype

Genes (2175):
A1CF, AATF, ABCA1, ABCA12, ABCA3, ABCA5, ABCB1, ABCB10, ABCB6, ABCB7, ABCC9, ABCE1, ABCG5, ABHD5, ABI1, ABL1, ACACA, ACADL, ACADM, ACADVL, ACAN, ACD, ACE, ACHE, ACKR3,
ACLY, ACO1, ACSL4, ACSS1, ACTA1, ACTB, ACTC1, ACTG1, ACTL6A, ACTL6B, ACTN4, ACTR3, ACVR1, ACVR1B, ACVR2A, ACVR2B, ACVRL1, ADA, ADAM10, ADAM12, ADAM17, ADAM19, ADAM22, ADAM23, ADAMTS1,
ADAMTS13, ADAMTS9, ADAR, ADARB1, ADCY3, ADCY7, ADCYAP1, ADCYAP1R1, ADD1, ADGRA2, ADGRB1, ADGRF5, ADGRG6, ADGRL2, ADK, ADM, ADNP, ADRA2B, ADRB1, ADRM1, AEBP1, AEBP2, AFDN, AFF1, AFF2,
AFF4, AFG3L2, AGA, AGO2, AGPAT2, AGPAT3, AGPS, AGR2, AGRN, AGRP, AGT, AHCTF1, AHI1, AHR, AIFM1, AIMP2, AIP, AIRE, AK7, AKAP10, AKAP12, AKAP13, AKAP6, AKIRIN2, AKT1,
ALAS1, ALAS2, ALDH18A1, ALDH1A2, ALDH1A3, ALDH5A1, ALG13, ALG5, ALKBH1, ALKBH4, ALOX12B, ALOX15, ALOXE3, ALPG, ALPL, ALX1, ALX3, ALX4, AMBRA1, AMD1, AMER1, AMN, AMOT, AMPH, AMT,
ANAPC2, ANGPT1, ANGPT2, ANGPTL4, ANGPTL6, ANK1, ANK2, ANK3, ANKH, ANKRD11, ANKRD17, ANO1, ANO6, ANP32B, ANTXR2, ANXA7, AP1G1, AP1M1, AP2M1, AP3B1, AP3D1, APAF1, APC, APEX1, APH1A,
APLNR, APLP2, APOB, APOE, APOH, APP, APRT, AQP1, AQP11, AQP2, AQP5, AR, ARAF, ARAP3, ARC, ARF4, ARF6, ARFGEF2, ARFRP1, ARG1, ARHGAP1, ARHGAP18, ARHGAP35, ARHGAP5, ARHGDIA,
ARHGEF12, ARHGEF18, ARID1A, ARID2, ARID3A, ARID3B, ARID4A, ARID4B, ARID5B, ARIH2, ARL13B, ARL3, ARMH3, ARNT, ARNT2, ARPC2, ARPC3, ARPC4, ARRDC3, ARX, ASAH1, ASCL1, ASCL2, ASF1A, ASH2L,
ASIP, ASL, ASPA, ASPH, ASS1, ASXL1, ASXL2, ATAD1, ATAD3A, ATAD5, ATCAY, ATE1, ATF2, ATF4, ATF5, ATG16L1, ATG4B, ATG5, ATG7, ATG9A, ATM, ATMIN, ATN1, ATOH1, ATOH8,
ATOX1, ATP11A, ATP1A1, ATP1A2, ATP1A3, ATP1B2, ATP2A1, ATP2A2, ATP2B1, ATP2C1, ATP5F1A, ATP6AP1, ATP6V0A4, ATP6V0C, ATP7A, ATP7B, ATP8A2, ATPAF2, ATR, ATRN, ATRX, ATXN1, ATXN1L, ATXN2, ATXN7,
AURKA, AURKB, AVIL, AVP, AVPR2, AXIN1, AXIN2, AZIN1, B3GALNT1, B3GNT5, B4GALT1, B4GALT5, B9D1, B9D2, BACE1, BAD, BAG1, BAG3, BAG6, BAHCC1, BAIAP2, BAP1, BARD1, BARHL2, BARX1,
BASP1, BAZ1B, BBIP1, BBS1, BBS4, BCAR1, BCAT2, BCKDK, BCL10, BCL11A, BCL11B, BCL2, BCL2L1, BCL2L11, BCL6, BCLAF1, BCOR, BCS1L, BDKRB2, BDNF, BECN1, BHD, BHLHA15, BICC1, BICRAL,
BIN1, BIRC5, BIRC6, BLM, BLMH, BLOC1S6, BMAL1, BMP1, BMP10, BMP2, BMP4, BMP5, BMP7, BMP8B, BMPER, BMPR1A, BMPR2, BNC2, BPNT1, BPNT2, BPTF, BRAF, BRAP, BRCA1, BRCA2,
BRD1, BRD2, BRD4, BRD7, BRD8, BRK1, BRPF3, BSCL2, BSG, BSN, BSND, BTF3, BUB1, BUB1B, BUB3, BYSL, C19orf67, C1GALT1, C1GALT1C1, C1QA, C1QBP, C2CD3, CA12, CA4, CABIN1,
CACNA1A, CACNA1B, CACNA1C, CACNA1S, CACNA2D2, CACNB1, CACNB2, CACNB4, CADPS, CALCR, CALCRL, CALD1, CALR, CAMK2A, CAMK4, CAMLG, CANX, CAPN2, CAPN5, CAPN7, CAPNS1, CAPRIN1, CAPZB, CARD10, CARM1,
CASK, CASP3, CASP8, CASP8AP2, CASP9, CASR, CAV1, CBFA2T2, CBFB, CBL, CBLIF, CBS, CBX1, CBX2, CBX3, CBX4, CBX5, CBY1, CC2D1A, CC2D2A, CCBE1, CCDC134, CCDC137, CCDC174, CCDC40,
CCDC47, CCDC7, CCDC86, CCDC88A, CCM2, CCN1, CCN2, CCN3, CCNA2, CCNB1, CCNB2, CCND1, CCNF, CCNK, CCNT2, CCR10, CCT3, CD151, CD22, CD247, CD274, CD2AP, CD47, CDAN1, CDC20,
CDC25A, CDC42, CDC45, CDC6, CDC7, CDC73, CDCA8, CDH1, CDH2, CDH5, CDK1, CDK11A, CDK2, CDK2AP1, CDK4, CDK5, CDK5R1, CDK5RAP2, CDK7, CDK8, CDKN1A, CDKN1B, CDKN1C, CDKN2A, CDKN2B,
CDKN2C, CDO1, CDON, CDS2, CDSN, CDX2, CEBPA, CEBPB, CEBPE, CEBPG, CECR2, CELF1, CELF4, CELSR1, CELSR3, CENPA, CENPB, CENPC, CENPE, CENPU, CEP41, CERS1, CERS3, CERT1, CFC1,
CFH, CFL1, CFL2, CFLAR, CFTR, CHAF1A, CHAT, CHCHD3, CHD2, CHD7, CHD8, CHEK1, CHFR, CHGA, CHKA, CHM, CHMP4B, CHMP5, CHORDC1, CHRD, CHRNA1, CHRNA3, CHRNA4, CHRNA7, CHRNE,
CHRNG, CHST11, CHST14, CHTF18, CHTOP, CHUK, CIAO3, CIAPIN1, CIC, CIRSR, CISD2, CIT, CITED1, CITED2, CKAP5, CLCF1, CLCN1, CLCN3, CLCN7, CLDN1, CLDN4, CLDN5, CLDN7, CLEC16A, CLEC1B,
CLIC4, CLIP3, CLN3, CLN6, CLN8, CLNS1A, CLP1, CLPP, CLPS, CMIP, CNBP, CNGA2, CNGB1, CNN1, CNOT3, CNP, CNPY3, CNR1, CNTFR, CNTN1, CNTNAP1, COG2, COIL, COL10A1, COL11A1,
COL12A1, COL17A1, COL19A1, COL1A1, COL1A2, COL27A1, COL2A1, COL3A1, COL4A1, COL4A2, COL4A3, COL4A4, COL4A5, COL5A1, COL5A2, COL7A1, COLQ, COMMD1, COMMD10, COMMD3-BMI1, COPG1, COPS2, COPS3, COPS5, COPS6,
COPS8, COQ4, COQ7, COQ9, COX15, COX17, COX6A1, COX7A1, CPAP, CPB2, CPLX1, CPS1, CPSF3, CPT1A, CPT1B, CPVL, CR1L, CRADD, CRB1, CRB2, CRB3, CREB1, CREB3L2, CREB5, CREBBP,
CRHR1, CRIM1, CRIPT, CRK, CRKL, CRLF1, CRPPA, CSE1L, CSF1, CSF1R, CSF2, CSK, CSNK1A1, CSNK1D, CSNK2A1, CSNK2B, CSRNP1, CSRP3, CST6, CTBP1, CTBP2, CTC1, CTCF, CTDNEP1, CTLA4,
CTNNA1, CTNNA2, CTNNB1, CTNNBIP1, CTSA, CTSD, CTSF, CTSG, CTSV, CTTN, CUBN, CUL1, CUL3, CUL4B, CUL7, CUL9, CUX1, CUX2, CXADR, CXCL12, CXCL14, CXCR4, CXXC1, CYCS, CYFIP1,
CYFIP2, CYLD, CYP11A1, CYP11B1, CYP17A1, CYP1A2, CYP24A1, CYP26A1, CYP26B1, CYP51A1, CYP7A1, CYS1, DAAM1, DAB1, DAB2, DACH1, DACT1, DAD1, DAG1, DAND5, DAP3, DARS2, DAXX, DAZAP1, DBH,
DBI, DBNL, DBT, DBX1, DCC, DCHS1, DCLRE1A, DCLRE1B, DCR, DCTN1, DCTN5, DCX, DDAH1, DDB1, DDB2, DDC, DDR2, DDX11, DDX17, DDX20, DDX21, DDX27, DDX5, DDX51, DDX55,
DEAF1, DEFB1, DEGS1, DERL1, DERL2, DES, DGAT2, DGCR8, DGKD, DHCR24, DHCR7, DHRS3, DHRS7B, DHX29, DHX36, DHX58, DHX9, DIAPH3, DICER1, DIDO1, DIO3, DIP2B, DISP1, DKK1, DLC1,
DLD, DLG1, DLG3, DLG4, DLK1, DLL1, DLL3, DLL4, DLX1, DLX2, DLX3, DLX5, DLX6, DMAP1, DMBT1, DMBX1, DMD, DMRT2, DMRT3, DMTF1, DMXL2, DNA2, DNAAF2, DNAAF4, DNAH5,
DNAJA3, DNAJB6, DNAJC17, DNAJC24, DNAJC3, DNAJC5, DNAJC6, DNASE1, DNASE2, DNM1, DNM1L, DNM2, DNM3OS, DNMT1, DNMT3A, DNMT3B, DNMT3L, DOCK1, DOK7, DONSON, DOT1L, DPAGT1, DPCD, DPH1, DPH2,
DPH3, DPP9, DPPA4, DPY30, DRAP1, DRD1, DRD2, DRD5, DROSHA, DSC3, DSCAM, DSCAML1, DSCC1, DSG2, DSG3, DSG4, DSP, DST, DTL, DUSP16, DUSP6, DUSP9, DVL2, DVL3, DYNC1H1,
DYNC1I2, DYNC2H1, DYNC2LI1, DYNLL1, DYNLRB1, DYRK1A, DZIP1, DZIP3, E2F1, E2F2, E2F3, E2F4, E2F5, E4F1, EAF2, EARS2, EBF1, EBF2, EBF3, EBP, ECD, ECE1, ECEL1, ECM1, ECSIT,
ECT2, EDA, EDAR, EDARADD, EDC4, EDN1, EDN2, EDN3, EDNRA, EDNRB, EEF1A2, EEF1E1, EEF2, EFEMP1, EFEMP2, EFNA5, EFNB1, EFNB2, EGFL7, EGFR, EGLN1, EGLN3, EGR2, EGR3, EHBP1L1,
EHD1, EHMT1, EHMT2, EI24, EIF2AK3, EIF2AK4, EIF2B2, EIF2S1, EIF2S2, EIF3C, EIF3M, EIF4E2, EIF4G2, EIF6, ELAVL1, ELAVL3, ELF3, ELF5, ELK3, ELL, ELN, ELOVL1, ELOVL4, ELP1, EMG1,
EMX2, EN1, ENDOG, ENG, ENO1, ENPP1, ENPP2, EOMES, EP300, EP400, EPAS1, EPB41L3, EPB41L5, EPC1, EPCAM, EPG5, EPHA3, EPHB4, EPM2A, EPO, EPOR, ERBB2, ERBB3, ERBB4, ERC1,
ERCC1, ERCC2, ERCC3, ERCC4, ERCC5, ERF, ERG, ERI1, ERN1, ERRFI1, ERVFRD-1, ESCO2, ESPL1, ESRRB, ESRRG, ETHE1, ETS1, ETS2, ETV1, ETV2, ETV5, ETV6, EVC, EVC2, EVX1,
EWSR1, EXO1, EXOC4, EXOC6, EXT1, EXT2, EXTL3, EYA1, EYA4, EZH2, EZR, F10, F11R, F13A1, F2, F2R, F2RL1, F3, F5, F7, F9, FADD, FADS1, FAF1, FAH,
FAM20A, FAM20B, FAM20C, FANCD2, FANCL, FANCM, FARSA, FAS, FASLG, FASN, FAT1, FAT4, FBL, FBLN1, FBN1, FBXL20, FBXL5, FBXO11, FBXO4, FBXO45, FBXO5, FBXW7, FBXW8, FCGR2B, FDFT1,
FECH, FEN1, FENDRR, FERMT1, FERMT2, FERMT3, FES, FEV, FEZF1, FEZF2, FGA, FGF10, FGF16, FGF18, FGF19, FGF23, FGF3, FGF4, FGF8, FGF9, FGFR1, FGFR2, FGFR3, FGFRL1, FGG,
FGL2, FH, FHIT, FHOD3, FIG4, FIGN, FKBP1A, FKBP1B, FKBP4, FKBP8, FKRP, FKTN, FLCN, FLG, FLI1, FLII, FLNA, FLNB, FLNC, FLRT2, FLRT3, FLT1, FLT3, FLT4, FLVCR1,
FMN1, FN1, FNDC3B, FNTB, FOLR1, FOS, FOSL1, FOSL2, FOXA1, FOXA2, FOXB1, FOXC1, FOXC2, FOXD1, FOXD3, FOXE1, FOXF1, FOXF2, FOXG1, FOXH1, FOXI1, FOXI3, FOXJ1, FOXL1, FOXL2,
FOXM1, FOXN1, FOXN4, FOXO1, FOXO3, FOXP1, FOXP2, FOXP3, FOXP4, FOXQ1, FRAS1, FREM1, FREM2, FRRS1, FRS2, FRYL, FSHR, FST, FSTL1, FTH1, FTO, FURIN, FUS, FUT8, FUZ,
FXN, FXR1, FYN, FZD2, FZD3, FZD4, FZD5, FZD9, FZR1, G2E3, G3BP1, G3BP2, G6PC1, G6PD, GAB1, GABBR1, GABBR2, GABPA, GABPB1, GABRA1, GABRA2, GABRB3, GABRD, GABRG2, GAD1,
GAD2, GADD45A, GADD45GIP1, GAK, GALC, GALNT1, GAMT, GAN, GAP43, GAPDH, GARS1, GAS1, GATA1, GATA2, GATA3, GATA4, GATA6, GATAD2A, GATC, GBA1, GBE1, GBF1, GBX2, GCG, GCGR,
GCK, GCLC, GCM1, GCM2, GDF1, GDF11, GDF3, GDF6, GDF7, GDNF, GEMIN2, GET3, GFI1, GFI1B, GFM1, GFRA1, GGA1, GGA2, GGA3, GGCX, GGN, GGT1, GHR, GIGYF2, GIMAP1-GIMAP5,
GINS1, GINS4, GIT1, GJA1, GJA5, GJB2, GJB3, GJB5, GJC1, GLB1, GLCE, GLDC, GLE1, GLG1, GLI2, GLI3, GLIS2, GLIS3, GLMN, GLRA1, GLRB, GLRX3, GLS, GLUL, GMNN,
GNA13, GNAI2, GNAL, GNAO1, GNAQ, GNAS, GNB1, GNB1L, GNB3, GNB5, GNE, GNG3, GNL3, GNPAT, GNPNAT1, GOLM1, GPC3, GPD2, GPHN, GPI, GPR107, GPR161, GPR4, GPRC5B, GPX4,
GPX7, GRB10, GRB2, GREM1, GRHL2, GRHL3, GRIA2, GRID2, GRIN1, GRIN2B, GRIP1, GRK2, GRM1, GRN, GSC, GSK3B, GSN, GSS, GSTK1, GSTZ1, GSX1, GSX2, GTF2A1, GTF2H5, GTF2I,
GTF2IRD1, GTF3C1, GTF3C5, GUCY1B1, GUSB, GYS1, H2AZ1, H3-3A, HADHA, HADHB, HAGLR, HAND1, HAND2, HAP1, HAPLN1, HAS2, HAT1, HAUS3, HAX1, HBEGF, HBZ, HCN2, HCN4, HDAC1, HDAC2,
HDAC3, HDAC4, HDAC7, HDAC8, HDHD2, HECTD1, HEG1, HELLS, HELT, HEMK2, HERC1, HERC2, HES1, HES7, HESX1, HEXB, HEXIM1, HEY2, HGF, HGS, HHAT, HHEX, HHIP, HIC1, HIF1A,
HIKESHI, HINFP, HIP1, HIRA, HK2, HLA-DMA, HLA-DOA, HLA-DQB1, HLTF, HLX, HMBS, HMGB1, HMGCL, HMGCR, HMGN1, HMOX1, HMX1, HMX2, HMX3, HNF1A, HNF1B, HNF4A, HNRNPC, HNRNPL, HNRNPU,
HOPX, HOXA1, HOXA13, HOXA2, HOXA3, HOXA5, HOXB1, HOXB2, HOXB3, HOXB4, HOXB8, HOXC13, HOXC4, HOXC8, HOXD3, HP, HP1BP3, HPGD, HPRT1, HPS1, HR, HS2ST1, HS3ST1, HS6ST1, HSBP1,
HSD11B2, HSD17B12, HSD17B2, HSD17B4, HSD17B7, HSD3B7, HSF1, HSF2, HSP90AA1, HSP90AB1, HSP90B1, HSPA5, HSPD1, HSPG2, HTR2B, HTR2C, HTR3A, HTR4, HTRA2, HTT, HUS1, HUWE1, HYAL2, HYDIN, HYOU1,
ICA1, ICAM1, ICMT, ID2, ID4, IDS, IDUA, IFNG, IFT122, IFT140, IFT172, IFT20, IFT25, IFT27, IFT38, IFT52, IFT57, IFT80, IFT88, IGF1, IGF1R, IGF2, IGF2BP1, IGF2R, IGHM,
IGHMBP2, IHH, IKBKB, IKBKG, IKZF1, IKZF2, IKZF3, IL10, IL11RA, IL1RN, IL2, IL2RA, IL2RB, IL4R, IL6ST, ILF2, ILF3, ILK, IMPA1, IMPDH2, INCENP, ING1, ING2, INHA, INHBA,
INHBB, INKA1, INPP4A, INPP5A, INPP5D, INPP5E, INPP5K, INPPL1, INS, INSM1, INSR, INTS1, INTS12, INTS2, INTS6, INTU, INVS, IPMK, IPO9, IPPK, IQGAP2, IRAG1, IRF2, IRF6, IRF8,
IRS1, IRS2, ISL1, ISL2, ISLR2, ITGA11, ITGA3, ITGA4, ITGA5, ITGA6, ITGA7, ITGA8, ITGA9, ITGAV, ITGB1, ITGB1BP1, ITGB2, ITGB3, ITGB4, ITGB8, ITPA, ITPKB, ITPR1, ITSN1, IVNS1ABP,
JADE1, JAG1, JAG2, JAK1, JAK2, JAK3, JAM3, JARID2, JMJD6, JPH1, JPH2, JUN, JUP, KALRN, KAT14, KAT2A, KAT5, KAT6A, KAT6B, KAT7, KAT8, KCMF1, KCNA1, KCNA2, KCNAB2,
KCNH2, KCNJ1, KCNJ10, KCNJ2, KCNJ6, KCNJ8, KCNK5, KCNMA1, KCNN2, KCNN3, KCNQ2, KCNQ3, KCNQ5, KCTD10, KDF1, KDM1A, KDM2B, KDM4B, KDM5A, KDM6A, KDM6B, KDM7A, KDM8, KDR, KEAP1,
KHDRBS1, KIAA0586, KIDINS220, KIF11, KIF14, KIF16B, KIF19, KIF1A, KIF1B, KIF20B, KIF22, KIF26A, KIF26B, KIF27, KIF2A, KIF3A, KIF3B, KIF5A, KIF5B, KIF7, KIFAP3, KIFBP, KIRREL1, KISS1R, KIT,
KITLG, KL, KLF1, KLF2, KLF3, KLF4, KLF5, KLF6, KLF7, KLF8, KLHL20, KLHL21, KLK4, KMT2A, KMT2B, KMT2C, KMT2D, KMT2E, KNL1, KPNA1, KPNB1, KRAS, KRIT1, KRT1, KRT10,
KRT14, KRT16, KRT19, KRT4, KRT5, KRT6B, KRT8, L1CAM, L3MBTL2, L3MBTL3, LACTB2, LAMA1, LAMA2, LAMA3, LAMA4, LAMA5, LAMB1, LAMB2, LAMB3, LAMC1, LAMC2, LAMP2, LAMTOR1, LAMTOR2, LARGE1,
LARP7, LAT, LATS1, LATS2, LBR, LBX1, LCMT1, LCP2, LDB1, LDB3, LDHA, LEF1, LEFTY1, LEFTY2, LEMD3, LEP, LEPR, LFNG, LGI1, LGI4, LGR4, LGR5, LHX1, LHX2, LHX3,
LHX4, LHX5, LHX6, LHX8, LIAS, LIF, LIFR, LIG1, LIG3, LIG4, LIMS1, LIN28A, LIN9, LIPA, LIPI, LLGL1, LLGL2, LMAN1, LMF1, LMNA, LMNB1, LMNB2, LMO2, LMO4, LMO7,
LMTK2, LMX1A, LMX1B, LNPK, LOX, LPAR1, LPAR4, LPCAT1, LPIN1, LPL, LPP, LRIG2, LRP1, LRP1B, LRP2, LRP4, LRP5, LRP6, LRPAP1, LRPPRC, LRRC7, LRRK1, LRRK2, LSM10, LSM11,
LSM4, LSR, LTBP1, LTBP2, LTBP4, LTN1, LUZP1, LY6E, LYN, LYZ, LZTR1, M6PR, MAB21L2, MACF1, MAD1L1, MAD2L1, MAD2L2, MADD, MAEA, MAF, MAFB, MAFG, MAGEL2, MAGI2, MAGOH,
MAML1, MAN1A2, MAN2A1, MAP1B, MAP2K1, MAP2K4, MAP2K5, MAP2K7, MAP3K1, MAP3K11, MAP3K12, MAP3K14, MAP3K3, MAP3K4, MAP3K7, MAP3K8, MAP4K4, MAP6, MAPK1, MAPK14, MAPK3, MAPK6, MAPK7, MAPK8IP1, MAPK8IP3,
MAPKAP1, MAPKAPK5, MARCHF5, MARCKS, MARCKSL1, MARK2, MARK3, MASP1, MASTL, MAX, MB, MBD3, MBD4, MBD5, MBOAT7, MBP, MBTD1, MBTPS1, MC2R, MCL1, MCM10, MCM2, MCM3, MCM3AP, MCM4,
MCM5, MCM6, MCM7, MCM9, MCOLN1, MCOLN3, MCPH1, MDFI, MDH1, MDM2, MDM4, MDN1, MECOM, MECP2, MECR, MED1, MED12, MED21, MED22, MED23, MED24, MED30, MED31, MEF2A, MEF2C,
MEFV, MEG3, MEGF8, MEIS1, MEN1, MEOX2, MEP1B, MESP1, MESP2, MEST, MET, METAP2, MEX3C, MFN1, MFN2, MFSD2A, MGAT1, MGAT2, MGP, MGRN1, MIA3, MIB1, MIR128-2, MIR205, MIR9-2,
MIS18A, MITF, MIXL1, MKKS, MKS1, MLH1, MLLT1, MLLT3, MLPH, MLST8, MMP14, MMUT, MN1, MNAT1, MNS1, MNT, MNX1, MOCS1, MORC3, MORF4L1, MOSPD3, MPI, MPV17, MPZ, MRC1,
MRE11, MRTFA, MRTFB, MSGN1, MSH2, MSH6, MSI1, MSI2, MSMO1, MSRA, MST1R, MSX1, MTA2, MTAP, MTBP, MTCH2, MTERF3, MTERF4, MTF1, MTF2, MTFMT, MTHFD1, MTHFD1L, MTHFD2, MTHFR,
MTHFS, MTM1, MTMR2, MTOR, MTR, MTRF1L, MTSS1, MTTP, MTUS1, MUC2, MUC5B, MUS81, MUSK, MXI1, MYB, MYBBP1A, MYBL2, MYC, MYCBP2, MYCN, MYF5, MYF6, MYH10, MYH11, MYH6,
MYH9, MYL1, MYL11, MYL2, MYL7, MYO18B, MYO1E, MYO5A, MYOCD, MYOG, MYSM1, MYT1, MZF1, NABP2, NACA, NACC1, NAGLU, NAGS, NALCN, NAMPT, NANOG, NAPA, NAPB, NASP, NAT10,
NBEA, NBN, NCALD, NCAM1, NCAPG2, NCAPH, NCAPH2, NCDN, NCF4, NCKAP1, NCOA3, NCOA6, NCOR1, NCOR2, NCSTN, NDEL1, NDFIP1, NDN, NDRG1, NDRG3, NDST1, NDUFA13, NDUFA5, NDUFAF7, NDUFB8,
NDUFS3, NDUFS4, NDUFS6, NDUFV2, NEB, NEDD4, NEDD4L, NEK1, NEK7, NEK8, NEK9, NELFB, NELL1, NEO1, NES, NEU1, NEUROD1, NEUROD2, NEUROD4, NEUROG1, NEUROG2, NEUROG3, NF1, NF2, NFASC,
NFAT5, NFATC1, NFATC3, NFE2, NFE2L1, NFE2L2, NFIA, NFIB, NFIC, NFIX, NFKB1, NFKB2, NFKBIA, NFKBIZ, NFYA, NGF, NGFR, NGRN, NHLH1, NHP2, NINJ1, NIP7, NIPBL, NKX1-1, NKX2-1,
NKX2-2, NKX2-3, NKX2-5, NKX3-2, NKX6-1, NLE1, NLK, NLRP3, NME1, NMNAT1, NMNAT2, NMT1, NOA1, NOC3L, NODAL, NOG, NOS1, NOS2, NOS3, NOTCH1, NOTCH2, NOTCH3, NOTO, NOVA1, NOVA2,
NPAS3, NPAS4, NPC1, NPC2, NPEPPS, NPHP3, NPHS1, NPHS2, NPLOC4, NPM1, NPPC, NPR1, NPR2, NPR3, NPRL3, NR1D1, NR1D2, NR1H2, NR2C2, NR2F1, NR2F2, NR3C1, NR3C2, NR4A2, NR4A3,
NR5A1, NR5A2, NR6A1, NRAS, NRBP1, NRDC, NRDE2, NRF1, NRG1, NRG2, NRK, NRP1, NRP2, NRXN2, NRXN3, NSD1, NSDHL, NSRP1, NTAN1, NTF3, NTN1, NTRK1, NTRK2, NTRK3, NUAK1,
NUAK2, NUBP1, NUMA1, NUMB, NUP133, NUP155, NUP214, NUP50, NUP62, NUP85, NUP98, NUSAP1, NXN, OAT, OCA2, ODAD2, ODC1, ODF2, OED, OGDH, OLIG2, OLIG3, ONECUT1, OPA1, OPA3,
OPHN1, OPTN, ORAI1, OS9, OSR1, OSR2, OSTM1, OTC, OTP, OTULIN, OTX1, OTX2, OVOL1, OVOL2, OXCT1, OXR1, OXSR1, OXT, P2RY4, P4HA1, PADI4, PAFAH1B1, PAK1IP1, PAK2, PAK4,
PALB2, PALLD, PAM, PAN2, PANK2, PAPSS2, PARD3, PARG, PARL, PARP1, PARVA, PATZ1, PAX2, PAX3, PAX4, PAX5, PAX6, PAX7, PAX8, PAX9, PAXIP1, PBRM1, PBX1, PBX3, PC,
PCCA, PCDH10, PCGF2, PCK1, PCLO, PCMT1, PCNA, PCSK1, PCSK5, PCSK6, PCYT1A, PCYT2, PDCD1, PDCD10, PDCD2, PDCD4, PDE2A, PDE4D, PDGFA, PDGFB, PDGFC, PDGFRA, PDGFRB, PDHA1, PDIA3,
PDLIM3, PDLIM5, PDLIM7, PDPK1, PDPN, PDS5A, PDS5B, PDSS2, PDX1, PDXK, PEG10, PEG3, PELI1, PELO, PEPD, PER2, PERP, PES1, PEX1, PEX11B, PEX13, PEX14, PEX2, PEX5, PEX7,
PFAS, PFDN1, PFDN2, PFDN5, PFKFB3, PFKL, PFKM, PFN1, PGAP1, PGM3, PHACTR4, PHB1, PHB2, PHC1, PHF13, PHF14, PHF2, PLPPR4, PRKN, RIGI, SF3B2, SPOUT1, TLE5, TWNK, VIRMA

Set: abnormal survival
deviation from the expected viability or life span of an organism (Mammalian Phenotype Ontology, MP_0010769)
Link: http://www.informatics.jax.org/searches/Phat.cgi?id=MP:0010769
